Organism: Rattus norvegicus
Source: Rat Genome Database disease ontology annotations
Evidence codes: ISO sequence orthology

Genes annotated directly (107):
- Actb (actin, beta): ISO from ClinVar PMID:25741868
- Adnp (activity-dependent neuroprotector homeobox): ISO from ClinVar PMID:24531329
- Ahcy (adenosylhomocysteinase): ISO from ClinVar PMID:25741868
- Alkbh8 (alkB homolog 8, tRNA methyltransferase): ISO from ClinVar PMID:25741868
- Arf3 (ARF GTPase 3): ISO from ClinVar PMID:25741868
- Arid1b (AT-rich interaction domain 1B): ISO from ClinVar PMID:10361086
- Asxl3 (ASXL transcriptional regulator 3): ISO from ClinVar PMID:25741868
- Atp13a2 (ATPase cation transporting 13A2): ISO from ClinVar PMID:25741868
- Atxn7 (ataxin 7): ISO from ClinVar PMID:37091313
- Cacna1a (calcium voltage-gated channel subunit alpha1 A): ISO from ClinVar PMID:25741868
- Cbl (Cbl proto-oncogene): ISO from ClinVar PMID:19387008
- Cbs (cystathionine beta synthase): ISO from ClinVar PMID:11553052
- Cdh23 (cadherin-related 23): ISO from ClinVar PMID:28492532
- Champ1 (chromosome alignment maintaining phosphoprotein 1): ISO from ClinVar PMID:25741868
- Chd7 (chromodomain helicase DNA binding protein 7): ISO from ClinVar PMID:16155193
- Chrnb2 (cholinergic receptor nicotinic beta 2 subunit): ISO from ClinVar PMID:26467025
- Clcn1 (chloride voltage-gated channel 1): ISO from ClinVar PMID:17932099
- Cltc (clathrin heavy chain): ISO from ClinVar PMID:19344873
- Col11a1 (collagen type XI alpha 1 chain): ISO from ClinVar PMID:25741868
- Col12a1 (collagen type XII alpha 1 chain): ISO from ClinVar PMID:16199547
- Col1a2 (collagen type I alpha 2 chain): ISO from ClinVar PMID:11288717
- Col2a1 (collagen type II alpha 1 chain): ISO from ClinVar PMID:20179744
- Col6a3 (collagen type VI alpha 3 chain): ISO from ClinVar PMID:28492532
- Commd8 (COMM domain containing 8): ISO from ClinVar PMID:25741868
- Crebbp (CREB binding lysine acetyltransferase): ISO from ClinVar PMID:25741868
- Csnk2a1 (casein kinase 2 alpha 1): ISO from ClinVar PMID:11574463
- Deaf1 (DEAF1 transcription factor): ISO from ClinVar PMID:25741868
- Dhdds (dehydrodolichyl diphosphate synthase subunit): ISO from ClinVar PMID:25741868
- Dhtkd1 (dehydrogenase E1 and transketolase domain containing 1): ISO from ClinVar PMID:28492532
- Dnajc21 (DnaJ heat shock protein family (Hsp40) member C21): ISO from ClinVar PMID:25741868
- Ebf3 (EBF transcription factor 3): ISO from ClinVar PMID:25741868
- Ehmt1 (euchromatic histone lysine methyltransferase 1): ISO from ClinVar PMID:25741868
- Emc1 (ER membrane protein complex subunit 1): ISO from ClinVar PMID:25741868
- Ep300 (EP300 lysine acetyltransferase): ISO from ClinVar PMID:25741868
- Ezh1 (enhancer of zeste 1 polycomb repressive complex 2 subunit): ISO from ClinVar PMID:25741868
- Fbn1 (fibrillin 1): ISO from ClinVar PMID:11826022
- Fbn2 (fibrillin 2): ISO from ClinVar PMID:17576681
- Fgd1 (FYVE, RhoGEF and PH domain containing 1): ISO from ClinVar PMID:19261807
- Fn1 (fibronectin 1): ISO from ClinVar PMID:25741868
- Foxg1 (forkhead box G1): ISO from ClinVar PMID:19578037
- Foxp1 (forkhead box P1): ISO from ClinVar PMID:25741868
- Fras1 (Fraser extracellular matrix complex subunit 1): ISO from ClinVar PMID:24700879
- Galns (galactosamine (N-acetyl)-6-sulfatase): ISO from ClinVar PMID:15235041
- Ggcx (gamma-glutamyl carboxylase): ISO from ClinVar PMID:18800149
- Gnb1 (G protein subunit beta 1): ISO from ClinVar PMID:25741868
- Hprt1 (hypoxanthine phosphoribosyltransferase 1): ISO from ClinVar PMID:25741868
- Kat6b (lysine acetyltransferase 6B): ISO from ClinVar PMID:25741868
- Kcnt1 (potassium sodium-activated channel subfamily T member 1): ISO from ClinVar PMID:25741868
- Kcnv2 (potassium voltage-gated channel modifier subfamily V member 2): ISO from ClinVar PMID:17896311
- Kdm6a (lysine demethylase 6A): ISO from ClinVar PMID:23076834
- Kmt2c (lysine methyltransferase 2C): ISO from ClinVar PMID:25741868
- L1cam (L1 cell adhesion molecule): ISO from ClinVar PMID:25741868
- Lamp3 (lysosome associated membrane protein 3): ISO from ClinVar PMID:25741868
- Lins1 (lines homolog 1): ISO from ClinVar PMID:28492532
- Loxhd1 (lipoxygenase homology PLAT domains 1): ISO from ClinVar PMID:24033266
- Ltbp2 (latent transforming growth factor beta binding protein 2): ISO from ClinVar PMID:28492532
- Magel2 (MAGE family member L2): ISO from ClinVar PMID:25473036
- Man1b1 (mannosidase, alpha, class 1B, member 1): ISO from ClinVar PMID:24566669
- Med12 (mediator complex subunit 12): ISO from ClinVar PMID:25741868
- Med13l (mediator complex subunit 13L): ISO from ClinVar PMID:25741868
- Med25 (mediator complex subunit 25): ISO from ClinVar PMID:25741868
- Mks1 (MKS transition zone complex subunit 1): ISO from ClinVar PMID:16415886
- Morc2 (MORC family CW-type zinc finger 2): ISO from ClinVar PMID:25741868
- Mpz (myelin protein zero): ISO from ClinVar PMID:37091313
- Mycn (MYCN proto-oncogene, bHLH transcription factor): ISO from ClinVar PMID:25741868
- Naglu (N-acetyl-alpha-glucosaminidase): ISO from ClinVar PMID:10094189
- Nexmif (neurite extension and migration factor): ISO from ClinVar PMID:25741868
- Nfib (nuclear factor I/B): ISO from ClinVar PMID:25741868
- Nr2f1 (nuclear receptor subfamily 2, group F, member 1): ISO from ClinVar PMID:28492532
- Ocrl (OCRL, inositol polyphosphate-5-phosphatase): ISO from ClinVar PMID:25741868
- Pgap3 (post-GPI attachment to proteins phospholipase 3): ISO from ClinVar PMID:24439110
- Pign (phosphatidylinositol glycan anchor biosynthesis, class N): ISO from ClinVar PMID:24253414
- Pigt (phosphatidylinositol glycan anchor biosynthesis, class T): ISO from ClinVar PMID:24906948
- Pik3ca (phosphatidylinositol-4,5-bisphosphate 3-kinase, catalytic subunit alpha): ISO from ClinVar PMID:27631024
- Plcg1 (phospholipase C, gamma 1): ISO from ClinVar PMID:25741868
- Plod3 (procollagen-lysine, 2-oxoglutarate 5-dioxygenase 3): ISO from ClinVar PMID:28492532
- Prkcz (protein kinase C, zeta): ISO from ClinVar PMID:25741868
- Prx (periaxin): ISO from ClinVar PMID:25741868
- Ptpn11 (protein tyrosine phosphatase, non-receptor type 11): ISO from ClinVar PMID:24033266
- Puf60 (poly-U binding splicing factor 60): ISO from ClinVar PMID:25741868
- Pygm (glycogen phosphorylase, muscle associated): ISO from ClinVar PMID:28492532
- Raf1 (Raf-1 proto-oncogene, serine/threonine kinase): ISO from ClinVar PMID:17603483
- Rps6ka3 (ribosomal protein S6 kinase A3): ISO from ClinVar PMID:10094187
- Sbf1 (SET binding factor 1): ISO from ClinVar PMID:17576681
- Scn2a (sodium voltage-gated channel alpha subunit 2): ISO from ClinVar PMID:23935176
- Scn4a (sodium voltage-gated channel alpha subunit 4): ISO from ClinVar PMID:1310898
- Setd5 (SET domain containing 5): ISO from ClinVar PMID:25741868
- Sh3tc2 (SH3 domain and tetratricopeptide repeats 2): ISO from ClinVar PMID:25741868
- Ski (Ski proto-oncogene): ISO from ClinVar PMID:23023332
- Slc25a4 (solute carrier family 25 member 4): ISO from ClinVar PMID:25741868
- Smad3 (SMAD family member 3): ISO from ClinVar PMID:25741868
- Smc1a (structural maintenance of chromosomes 1A): ISO from ClinVar PMID:25741868
- Sos1 (SOS Ras/Rac guanine nucleotide exchange factor 1): ISO from ClinVar PMID:17143282
- Syt1 (synaptotagmin 1): ISO from ClinVar PMID:15456828
- Syt2 (synaptotagmin 2): ISO from ClinVar PMID:25192047
- Tbck (TBC1 domain containing kinase): ISO from ClinVar PMID:25741868
- Tgfbr1 (transforming growth factor, beta receptor 1): ISO from ClinVar PMID:25741868
- Tgfbr2 (transforming growth factor, beta receptor 2): ISO from ClinVar PMID:18781618
- Tnxb (tenascin XB): ISO from ClinVar PMID:25741868
- Trpv4 (transient receptor potential cation channel, subfamily V, member 4): ISO from ClinVar PMID:25741868
- Ttn (titin): ISO from ClinVar PMID:23396983
- Ttr (transthyretin): ISO from ClinVar PMID:25741868
- Wbp11 (WW domain binding protein 11): ISO from ClinVar PMID:25741868
- Wdr44 (WD repeat domain 44): ISO from ClinVar PMID:25741868
- Wwc3 (WWC family member 3): ISO from ClinVar PMID:25741868
- Yars1 (tyrosyl-tRNA synthetase 1): ISO from ClinVar PMID:25741868
- Zfx (zinc finger protein X-linked): ISO from ClinVar PMID:25741868

Genes annotated directly: ISO from ClinVar (22):
- Ankrd11 (ankyrin repeat domain 11)
- Ash1l (ASH1 like histone lysine methyltransferase)
- Aspm (assembly factor for spindle microtubules)
- Atp6v0a4 (ATPase H+ transporting V0 subunit a4)
- Cdk13 (cyclin-dependent kinase 13)
- Dync1h1 (dynein cytoplasmic 1 heavy chain 1)
- Dyrk1a (dual specificity tyrosine phosphorylation regulated kinase 1A)
- Hcfc1 (host cell factor C1)
- Hnrnpu (heterogeneous nuclear ribonucleoprotein U)
- Kmt2d (lysine methyltransferase 2D)
- Kmt2e (lysine methyltransferase 2E)
- Lztr1 (leucine zipper like post translational regulator 1)
- Nsd1 (nuclear receptor binding SET domain protein 1)
- Nsun2 (NOP2/Sun RNA methyltransferase 2)
- Phf8 (PHD finger protein 8)
- Prr12 (proline rich 12)
- Rac1 (Rac family small GTPase 1)
- Scaf1 (SR-related CTD-associated factor 1)
- Scn8a (sodium voltage-gated channel alpha subunit 8)
- Son (SON DNA and RNA binding protein)
- Topors (TOP1 binding arginine/serine rich protein, E3 ubiquitin ligase)
- Wdr81 (WD repeat domain 81)

Further genes annotated to more specific terms (1):
Met

Disease: Funnel Chest
A developmental anomaly in which the lower sternum is posteriorly dislocated and concavely deformed, resulting in a funnel-shaped thorax.
Identifier: DOID:9001510
Synonyms: funnel chests; pectus excavatum
Parent terms: is a bone development disease; is a Musculoskeletal Abnormalities
Child terms with annotated genes: Osteofibrous Dysplasia (1)
